# tRNA (guanine-N7)-methylation

Organism: Dictyostelium discoideum
Source: Gene Ontology annotations
Aspect: biological process
Evidence codes: IEA electronic annotation

The process whereby a guanine in a tRNA is methylated at the N7 position of guanine.

Genes annotated directly (3):
- DDB_G0268718 (hypothetical protein): involved in, IEA
- mettl1 (tRNA -methyltransferase): involved in, IEA
- wdr4 (WD40 repeat-containing protein): involved in, IEA

Identifier: GO:0106004
Parent terms: is a tRNA methylation; is a RNA (guanine-N7)-methylation
